Gene list: GOCC_PHOSPHATIDYLINOSITOL_3_KINASE_COMPLEX_CLASS_III
Species: Mus musculus
Database: MSigDB 2026.2.Mm, GO cellular component
Description: phosphatidylinositol 3-kinase complex, class III
Exact source: GO:0035032

Members (10):
- Atg13 (autophagy related 13)
- Atg14 (autophagy related 14)
- Becn1 (beclin 1, autophagy related)
- Becn2 (beclin 2)
- Nrbf2 (nuclear receptor binding factor 2)
- Pik3c3 (phosphatidylinositol 3-kinase catalytic subunit type 3)
- Pik3r4 (phosphoinositide-3-kinase regulatory subunit 4)
- Rb1cc1 (RB1-inducible coiled-coil 1)
- Ulk1 (unc-51 like kinase 1)
- Uvrag (UV radiation resistance associated gene)
